# microtubule-based transport

Organism: Dictyostelium discoideum
Source: Gene Ontology annotations
Aspect: biological process
Evidence codes: IMP mutant phenotype

A microtubule-based process that results in the transport of organelles, other microtubules, or other cellular components. Examples include motor-driven movement along microtubules and movement driven by polymerization or depolymerization of microtubules.

Genes annotated directly (1):
- DDB_G0275861 (hypothetical protein): involved in, IMP PMID:36598819

Further genes annotated to more specific terms (10):
- DDB_G0292450 (hypothetical protein)
- dynB (dynactin 50 kDa subunit)
- dhcA (cytoplasmic dynein heavy chain)
- dicA (cytoplasmic dynein intermediate chain)
- racC (Rho GTPase)
- nudE (Lis-interacting protein)
- DDB_G0282223 (hypothetical protein)
- hd (Huntingtin family protein)
- kif1 (kinesin family member 1)
- arpA (actin related protein 1)

Identifier: GO:0099111
Parent terms: is a transport
Child terms with annotated genes: transport along microtubule (10)
